Organism: Saccharomyces cerevisiae S288C
Source: Saccharomyces Genome Database phenotype annotations

Genes whose perturbation gives this phenotype (2):
- ADH4 (alcohol dehydrogenase ADH4): null, classical genetics PMID:33713103
- ADH6 (NADP-dependent alcohol dehydrogenase): null, classical genetics PMID:33713103

Phenotype: chemical compound accumulation: decreased (citronellic acid)
Parent terms: is a chemical compound accumulation: decreased
